microRNA set: Leishmaniasis
Species: Mus musculus
Database: miEAA, KEGG mature

microRNAs (169):
mmu-let-7b-5p, mmu-let-7e-5p, mmu-miR-101a-3p, mmu-miR-105, mmu-miR-106a-5p, mmu-miR-106b-5p, mmu-miR-1192, mmu-miR-1195, mmu-miR-1199-5p, mmu-miR-122-5p, mmu-miR-124-3p, mmu-miR-125a-5p, mmu-miR-125b-5p, mmu-miR-1264-3p, mmu-miR-127-3p, mmu-miR-129-1-3p, mmu-miR-129-2-3p, mmu-miR-129-5p, mmu-miR-1306-5p, mmu-miR-130b-3p, mmu-miR-136-5p, mmu-miR-137-3p, mmu-miR-138-5p, mmu-miR-141-3p, mmu-miR-142a-3p,
mmu-miR-143-3p, mmu-miR-144-3p, mmu-miR-145a-5p, mmu-miR-146a-3p, mmu-miR-146a-5p, mmu-miR-146b-5p, mmu-miR-149-5p, mmu-miR-150-5p, mmu-miR-155-5p, mmu-miR-15a-5p, mmu-miR-16-5p, mmu-miR-17-5p, mmu-miR-181a-5p, mmu-miR-181b-5p, mmu-miR-182-5p, mmu-miR-185-5p, mmu-miR-188-3p, mmu-miR-1896, mmu-miR-193a-3p, mmu-miR-193b-3p, mmu-miR-199a-5p, mmu-miR-19a-3p, mmu-miR-19b-3p, mmu-miR-1b-5p, mmu-miR-200a-3p,
mmu-miR-200b-3p, mmu-miR-200c-3p, mmu-miR-203-3p, mmu-miR-207, mmu-miR-20a-5p, mmu-miR-20b-5p, mmu-miR-212-5p, mmu-miR-2136, mmu-miR-216a-5p, mmu-miR-216b-5p, mmu-miR-223-3p, mmu-miR-23a-3p, mmu-miR-23b-3p, mmu-miR-26a-5p, mmu-miR-26b-5p, mmu-miR-27a-3p, mmu-miR-27b-3p, mmu-miR-290a-3p, mmu-miR-290a-5p, mmu-miR-291b-3p, mmu-miR-292a-3p, mmu-miR-292a-5p, mmu-miR-296-3p, mmu-miR-297a-5p, mmu-miR-297b-3p,
mmu-miR-298-5p, mmu-miR-29b-2-5p, mmu-miR-29b-3p, mmu-miR-3057-3p, mmu-miR-3064-5p, mmu-miR-3082-3p, mmu-miR-3085-3p, mmu-miR-3087-3p, mmu-miR-3089-5p, mmu-miR-3097-3p, mmu-miR-3097-5p, mmu-miR-30e-5p, mmu-miR-31-5p, mmu-miR-3102-3p, mmu-miR-3108-5p, mmu-miR-3110-5p, mmu-miR-324-3p, mmu-miR-326-3p, mmu-miR-329-3p, mmu-miR-330-5p, mmu-miR-335-3p, mmu-miR-337-3p, mmu-miR-338-5p, mmu-miR-340-5p, mmu-miR-342-3p,
mmu-miR-343, mmu-miR-3471, mmu-miR-3473a, mmu-miR-3473c, mmu-miR-3473d, mmu-miR-34b-5p, mmu-miR-351-5p, mmu-miR-362-3p, mmu-miR-362-5p, mmu-miR-367-3p, mmu-miR-375-3p, mmu-miR-376c-3p, mmu-miR-377-3p, mmu-miR-378a-3p, mmu-miR-380-3p, mmu-miR-381-3p, mmu-miR-425-5p, mmu-miR-448-3p, mmu-miR-450b-5p, mmu-miR-466a-3p, mmu-miR-466b-3p, mmu-miR-466c-3p, mmu-miR-466d-3p, mmu-miR-466d-5p, mmu-miR-466e-3p,
mmu-miR-466f, mmu-miR-466f-3p, mmu-miR-466f-5p, mmu-miR-466g, mmu-miR-466h-5p, mmu-miR-466i-3p, mmu-miR-466i-5p, mmu-miR-466j, mmu-miR-466k, mmu-miR-466l-3p, mmu-miR-466l-5p, mmu-miR-466m-3p, mmu-miR-466m-5p, mmu-miR-466n-3p, mmu-miR-466n-5p, mmu-miR-466o-3p, mmu-miR-466p-3p, mmu-miR-467a-5p, mmu-miR-467f, mmu-miR-467g, mmu-miR-489-3p, mmu-miR-495-3p, mmu-miR-509-5p, mmu-miR-5125, mmu-miR-5127,
mmu-miR-539-3p, mmu-miR-544-5p, mmu-miR-665-3p, mmu-miR-669f-3p, mmu-miR-669m-3p, mmu-miR-669m-5p, mmu-miR-674-5p, mmu-miR-692, mmu-miR-706, mmu-miR-709, mmu-miR-717, mmu-miR-758-3p, mmu-miR-7a-1-3p, mmu-miR-7a-2-3p, mmu-miR-7b-5p, mmu-miR-875-5p, mmu-miR-876-5p, mmu-miR-882, mmu-miR-9-5p
